Organism: Rattus norvegicus
Source: Gene Ontology annotations
Aspect: molecular function
Evidence codes: IEA electronic annotation; ISO sequence orthology; ISS sequence or structural similarity

Genes annotated directly (1):
- Nagk (N-acetylglucosamine kinase): enables, ISS; IEA; ISO

GO term: muramyl dipeptide kinase activity
Catalysis of the reaction: ATP + muramyl dipeptide = ADP + H+ + 6-O-phospho-muramyl dipeptide.
Identifier: GO:0160047
Parent terms: is a kinase activity
